Organism: Mus musculus
Source: Alliance of Genome Resources curated wild-type expression
Aspect: anatomical structure

Genes expressed here (1):
- Col6a1 (collagen, type VI, alpha 1): (TS28, northern) PMID:8853993

Structure: periovarian fat pad
Identifier: EMAPA:36907
Parent terms: is a fat pad
